# Granulomatosis with Polyangiitis

Organism: Homo sapiens
Source: Harmonizome dataset CTD Gene-Disease Associations
Set type: disease
Association: gene-disease associations by manual literature curation
Measurement: association by literature curation

Genes (28):
- FCGR3B (Fc gamma receptor IIIb)
- PRTN3 (proteinase 3)
- WG (Wegener granulomatosis)
- IL4 (interleukin 4)
- MUCL1 (mucin like 1)
- TAFA5 (TAFA chemokine like family member 5)
- UPK3A (uroplakin 3A)
- EDNRB (endothelin receptor type B)
- TNF (tumor necrosis factor)
- IL1B (interleukin 1 beta)
- FOXO1 (forkhead box O1)
- CYP3A4 (cytochrome P450 family 3 subfamily A member 4)
- BSCL2 (BSCL2 lipid droplet biogenesis associated, seipin)
- TNFRSF11B (TNF receptor superfamily member 11b)
- SLC7A11 (solute carrier family 7 member 11)
- PIGA (phosphatidylinositol glycan anchor biosynthesis class A)
- IER5 (immediate early response 5)
- MTUS1 (microtubule associated scaffold protein 1)
- HMGCS1 (3-hydroxy-3-methylglutaryl-CoA synthase 1)
- SLC16A6 (solute carrier family 16 member 6)
- TNFSF9 (TNF superfamily member 9)
- BCL2 (BCL2 apoptosis regulator)
- CXCL12 (C-X-C motif chemokine ligand 12)
- IL2 (interleukin 2)
- PHLDA3 (pleckstrin homology like domain family A member 3)
- CASP3 (caspase 3)
- MPO (myeloperoxidase)
- AKT1 (AKT serine/threonine kinase 1)

Link: http://ctdbase.org/detail.go?type=disease&acc=MESH:D014890
